Organism: Homo sapiens
Source: Enrichr library Virus-Host PPI P-HIPSTer 2020
Set type: human proteins that interact, or are predicted to interact, with a virus or viral protein
Resource: http://phipster.org/

Genes (9):
- CLTC (clathrin heavy chain)
- YWHAZ (tyrosine 3-monooxygenase/tryptophan 5-monooxygenase activation protein zeta)
- YWHAH (tyrosine 3-monooxygenase/tryptophan 5-monooxygenase activation protein eta)
- YWHAB (tyrosine 3-monooxygenase/tryptophan 5-monooxygenase activation protein beta)
- SFN (stratifin)
- CLTCL1 (clathrin heavy chain like 1)
- YWHAG (tyrosine 3-monooxygenase/tryptophan 5-monooxygenase activation protein gamma)
- YWHAQ (tyrosine 3-monooxygenase/tryptophan 5-monooxygenase activation protein theta)
- YWHAE (tyrosine 3-monooxygenase/tryptophan 5-monooxygenase activation protein epsilon)

Gene list: Human betaherpesvirus 5 protein US23 (gene: US23)
